Organism: Rattus norvegicus
Source: miEAA, GO Annotations indirect mature

microRNAs (5):
rno-miR-132-3p rno-miR-21-5p rno-miR-212-3p rno-miR-335 rno-miR-34c-5p

microRNA set: activation of GTPase activity (GO:0090630)
